Organism: Homo sapiens
Source: Harmonizome dataset GWASdb SNP-Phenotype Associations
Set type: phenotype
Association: gene-phenotype associations by manual GWAS curation
Measurement: genetic association by data aggregation from genome-wide association and other genetic association studies

Genes (65):
- ACKR1 (atypical chemokine receptor 1 (Duffy blood group))
- GGT1 (gamma-glutamyltransferase 1)
- LUC7L (LUC7 like)
- SLC22A12 (solute carrier family 22 member 12)
- NRXN2 (neurexin 2)
- CCND3 (cyclin D3)
- TMPRSS6 (transmembrane serine protease 6)
- SLC2A9 (solute carrier family 2 member 9)
- G6PD (glucose-6-phosphate dehydrogenase)
- SH2B3 (SH2B adaptor protein 3)
- HFE (homeostatic iron regulator)
- WDR1 (WD repeat domain 1)
- LIPC (lipase C, hepatic type)
- RCL1 (RNA terminal phosphate cyclase like 1)
- PSMD3 (proteasome 26S subunit, non-ATPase 3)
- ABCG2 (ATP binding cassette subfamily G member 2 (JR blood group))
- ALPL (alkaline phosphatase, biomineralization associated)
- PNPLA3 (patatin like domain 3, 1-acylglycerol-3-phosphate O-acyltransferase)
- GP1BA (glycoprotein Ib platelet subunit alpha)
- MARCHF8 (membrane associated ring-CH-type finger 8)
- GCKR (glucokinase regulator)
- GPLD1 (glycosylphosphatidylinositol specific phospholipase D1)
- THPO (thrombopoietin)
- PRKAG2 (protein kinase AMP-activated non-catalytic subunit gamma 2)
- SLC14A2 (solute carrier family 14 member 2)
- TNFRSF13B (TNF receptor superfamily member 13B)
- THRB (thyroid hormone receptor beta)
- TIMM23 (translocase of inner mitochondrial membrane 23)
- ALDH2 (aldehyde dehydrogenase 2 family member)
- DOCK7 (dedicator of cytokinesis 7)
- HBA1 (hemoglobin subunit alpha 1)
- DENND4A (DENN domain containing 4A)
- TMEM79 (transmembrane protein 79)
- BRAP (BRCA1 associated protein)
- SAMM50 (SAMM50 sorting and assembly machinery component)
- UBE2L3 (ubiquitin conjugating enzyme E2 L3)
- WDR72 (WD repeat domain 72)
- CDK6 (cyclin dependent kinase 6)
- XPO7 (exportin 7)
- TERT (telomerase reverse transcriptase)
- RPS11 (ribosomal protein S11)
- LRP2 (LDL receptor related protein 2)
- PRKCE (protein kinase C epsilon)
- TYMP (thymidine phosphorylase)
- ABO (ABO, alpha 1-3-N-acetylgalactosaminyltransferase and alpha 1-3-galactosyltransferase)
- CCDC162P (coiled-coil domain containing 162, pseudogene)
- TFR2 (transferrin receptor 2)
- CETP (cholesteryl ester transfer protein)
- BAZ1B (bromodomain adjacent to zinc finger domain 1B)
- MMP26 (matrix metallopeptidase 26)
- ITGA4 (integrin subunit alpha 4)
- GALP (galanin like peptide)
- NCAPH2 (non-SMC condensin II complex subunit H2)
- MMP25 (matrix metallopeptidase 25)
- EPO (erythropoietin)
- FAM234A (family with sequence similarity 234 member A)
- PTPRM (protein tyrosine phosphatase receptor type M)
- ABCA1 (ATP binding cassette subfamily A member 1)
- APOC1 (apolipoprotein C1)
- TPM4 (tropomyosin 4)
- ZAN (zonadhesin)
- MYB (MYB proto-oncogene, transcription factor)
- SLC17A3 (solute carrier family 17 member 3)
- TFRC (transferrin receptor)
- SPTA1 (spectrin alpha, erythrocytic 1)

Gene set: abnormality of purine metabolism
Link: http://jjwanglab.org/gwasdb/gwasdb2/gwasdb2/go_trait/HP:0004352
